# Larsen syndrome

Organism: Homo sapiens
Source: DisGeNET, all sources
Class: Disease or Syndrome

Score 0.3 or more (2):
FLNB, GZF1

Score below 0.1, mostly text-mined (4):
- ACTB (actin beta)
- COL7A1 (collagen type VII alpha 1 chain)
- TGFBR2 (transforming growth factor beta receptor 2)
- CHST3 (carbohydrate sulfotransferase 3)

UMLS: C0175778
